# Human adenovirus 11+34 protein IIIa precursor (gene: L1)

Organism: Homo sapiens
Source: Enrichr library Virus-Host PPI P-HIPSTer 2020
Set type: human proteins that interact, or are predicted to interact, with a virus or viral protein
Resource: http://phipster.org/

Genes (18):
UBC, APP, ESR1, GRB2, HSPA5, SRC, STAT3, YWHAQ, TRIM28, MSN, ATM, HSPA4, HSPA8, BAG3, STAT1, EP300, CTNNB1, BRCA1
